# nuclear outer membrane

Organism: Aspergillus nidulans FGSC A4
Source: Gene Ontology annotations
Aspect: cellular component
Evidence codes: IBA biological aspect of ancestor

The outer, i.e. cytoplasm-facing, lipid bilayer of the nuclear envelope; continuous with the endoplasmic reticulum of the cell and sometimes studded with ribosomes.

Genes annotated directly (2):
- ANIA_11123 (uncharacterized protein): is active in, IBA
- ANIA_01771 (putative nuclear membrane fusion protein Kar5): is active in, IBA

Identifier: GO:0005640
Synonyms: nucleus outer envelope; perinuclear membrane
Parent terms: is a nuclear membrane; is a organelle outer membrane; part of nuclear outer membrane-endoplasmic reticulum membrane network
